meiotic nuclear division
Schizosaccharomyces pombe, Gene Ontology annotations

One of the two nuclear divisions that occur as part of the meiotic cell cycle.

Identifier: GO:0140013
Synonyms: meiosis
Parent terms: is a nuclear division; is a meiotic cell cycle process
Child terms with annotated genes: meiosis I (115); meiosis II (8); meiotic chromosome segregation (73)
Aspect: biological process
Evidence codes: IMP mutant phenotype

Genes annotated directly (3):
- cdc13 (G2/M B-type cyclin Cdc13): involved in, IMP PMID:25891897
- cut1 (separase): involved in, IMP PMID:1934126
- cut2 (securin cut2): involved in, IMP PMID:1934126

Further genes annotated to more specific terms (127):
- rem1 (meiosis specific cyclin Rem1)
- bqt1 (bouquet formation protein Bqt1)
- hta1 (histone H2A alpha)
- mre11 (Mre11 nuclease)
- meu32 (protein meu32)
- jnm1 (dynactin complex subunit dynamitin)
- mal3 (microtubule-binding protein Mal3)
- tel1 (ATM checkpoint kinase)
- dad4 (DASH complex subunit Dad4)
- bqt3 (bouquet formation protein Bqt3)
- top2 (DNA topoisomerase II)
- pkl1 (kinesin-14 family minus-end directed microtubule motor Pkl1)
- crs1 (cyclin Crs1)
- ppa2 (serine/threonine protein phosphatase PP2A catalytic subunit Ppa2)
- spc19 (DASH complex subunit Spc19)
- arp10 (actin-like protein Arp10)
- ctp1 (CtIP family endonuclease)
- spc25 (Ndc80 complex subunit Spc25)
- dhc1 (dynein heavy chain, minus-end directed microtubule motor Dhc1)
- rec6 (meiotic recombination protein Rec6)
- bub1 (protein kinase Bub1)
- rec27 (meiotic recombination protein Rec27)
- skp1 (SCF ubiquitin ligase complex subunit Skp1)
- hrk1 (haspin-like kinase Hrk1)
- spc7 (outer kinetochore KNL network protein, KNL-1 family member, blinkin, Spc7)
- dmc1 (RecA family recombinase DMC1)
- ccq1 (shelterin complex HEAT repeat subunit Ccq1)
- rad55 (DNA recombination mediator, RecA family ATPase Rad55/Rhp55)
- hhp2 (serine/threonine protein kinase (CK1 family) Hhp2)
- rap1 (telomere-binding protein Rap1)
- csi1 (protein Csi1)
- hop1 (synaptonemal complex-associated protein hop1)
- myo1 (myosin I myo1)
- csm1 (microtubule-site clamp monopolin complex subunit Csm1/Pcs1)
- dli1 (meiotic dynein intermediate light chain Dli1/Dil1)
- spo5 (meiotic RNA-binding protein 1)
- sfr1 (DNA recombination mediator Sfr1)
- cdc2 (cyclin-dependent protein kinase Cdk1/Cdc2)
- taz1 (telomere length regulator)
- rik1 (CLRC ubiquitin ligase complex WD repeat protein Rik1)
- rec12 (DNA topoisomerase type II (DSB-forming) Rec12/Spo11)
- bqt4 (integral nuclear inner membrane protein Bqt4)
- rec15 (meiotic recombination protein Rec15)
- sos7 (protein sos7)
- wpl1 (WAPL family protein)
- sgo1 (shugoshin Sgo1)
- paa1 (serine/threonine protein phosphatase PP2A scaffold subunit Paa1)
- dlc2 (dynein light chain Dlc2)
- ssm4 (dynactin microtubule-binding subunit, p150-Glued Ssm4)
- swi5 (protein Swi5)
- mug20 (protein mug20)
- mde4 (microtubule-site clamp monopolin complex subunit Mde4)
- mhf2 (FANCM-MHF complex subunit Mhf2)
- mph1 (dual-specificity protein kinase Mph1)
- dad5 (DASH complex subunit Dad5)
- pcr1 (DNA-binding transcription factor Pcr1)
- rec11 (meiotic cohesin complex STAG protein Rec11)
- mis13 (MIS12/MIND complex Mis13/Dsn1)
- mis12 (MIS12/MIND complex Mis12)
- sad1 (protein Sad1)
- eme1 (Holliday junction resolvase subunit Eme1)
- rec10 (meiotic recombination protein Rec10)
- nnf1 (MIS12/MIND complex subunit Nnf1)
- swi6 (heterochromatin (HP1) family chromodomain protein Swi6)
- dlc1 (dynein light chain Dlc1)
- fml1 (ATP-dependent 3' to 5' DNA helicase)
- psm3 (cohesin subunit Psm3)
- nuf2 (protein Nuf2)
- cut7 (kinesin-5 family plus-end directed microtubule motor, bimC subfamily Cut7)
- dad3 (DASH complex subunit Dad3)
- rlp1 (RecA family ATPase Rlp1)
- mus81 (Holliday junction resolvase subunit Mus81)
- rec8 (meiotic cohesin complex kleisin subunit Rec8)
- pli1 (SUMO E3 ligase Pli1)
- rad57 (DNA recombination mediator, RecA family ATPase Rad57/Rhp57)
- rad54 (DNA repair protein)
- num1 (dynein-anchoring factor Num1)
- rdh54 (ATP-dependent DNA translocase Rdh54)
- hta2 (histone H2A beta)
- kms1 (protein Kms1)
- mto1 (gamma tubulin complex linker Mto1)
- mek1 (meiosis-specific serine/threonine protein kinase)
- alp14 (microtubule polymerase alp14)
- ase1 (antiparallel microtubule cross-linking factor Ase1)
- dad2 (DASH complex subunit Dad2)
- meu13 (TBPIP family protein)
- rec7 (meiotic recombination protein Rec7)
- raf1 (CLRC ubiquitin ligase complex WD repeat subunit Raf1/Dos1)
- spc34 (DASH complex subunit Spc34)
- pds5 (sister chromatid cohesion factor Pds5)
- duo1 (DASH complex subunit Duo1)
- rad51 (RecA family recombinase RAD51)
- rad16 (DNA repair endonuclease XPF)
- sgo2 (shugoshin Sgo2)
- mug5 (protein mug5)
- par1 (serine/threonine protein phosphatase PP2A regulatory subunit B-56 Par1)
- ark1 (aurora kinase)
- spc24 (protein Spc24)
- rec24 (meiotic recombination protein Rec24)
- atf1 (Atf-CREB family transcription factor Atf1)
- rec25 (meiotic recombination protein Rec25)
- nse1 (Smc5-6 complex ubiquitin-protein ligase E3 subunit Nse1)
- dic1 (meiotic dynein intermediate chain Dic1)
- mcp7 (protein Mcp7)
- msh3 (DNA mismatch repair protein)
- bqt2 (bouquet formation protein Bqt2)
- moa1 (meikin)
- ndc80 (protein Ndc80)
- arp1 (centractin family actin-like protein Arp1)
- mhf1 (protein mhf1)
- rad21 (mitotic cohesin complex non-SMC subunit Rad21)
- rad50 (DNA repair protein Rad50)
- ask1 (DASH complex subunit Ask1)
- spo4 (serine/threonine protein kinase (DDK family) Spo4)
- mcp6 (horsetail movement protein Hrs1/Mcp6)
- dbl2 (DNA recombination protein Dbl2)
- alp7 (kinetochore-associated protein Alp7)
- dis1 (TOG/XMAP215 microtubule plus end tracking polymerase Dis1)
- mde2 (protein Mde2)
- dad1 (DASH complex subunit Dad1)
- rdl1 (RAD51D-like protein 1)
- plo1 (Polo kinase Plo1)
- dam1 (DASH complex subunit Dam1)
- klp2 (kinesin-14 family minus-end directed microtubule motor Klp2)
- spo6 (Spo4-Spo6 kinase complex regulatory subunit Spo6)
- fbh1 (DNA helicase I, ubiquitin ligase F-box adaptor Fbh1)
- hhp1 (serine/threonine protein kinase (CK1 family) Hhp1)
